casp3
Homo sapiens, Harmonizome dataset GeneRIF Biological Term Annotations

caspase 3, apoptosis-related cysteine peptidase. This gene encodes a protein which is a member of the cysteine-aspartic acid protease (caspase) family. Sequential activation of caspases plays a central role in the execution-phase of cell apoptosis. Caspases exist as inactive proenzymes which undergo proteolytic processing at conserved aspartic residues to produce two subunits, large and small, that dimerize to form the active enzyme. This protein cleaves and activates caspases 6, 7 and 9, and the protein itself is processed by caspases 8, 9 and 10. It is the predominant caspase involved in the cleavage of amyloid-beta 4A precursor protein, which is associated with neuronal death in Alzheimer's disease. Alternative splicing of this gene results in two transcript variants that encode the same protein. [provided by RefSeq, Jul 2008] (NCBI Entrez Gene Database, 836)

Set type: biological term
Association: gene-biological term associations from literature-supported statements describing functions of genes
Measurement: association by literature curation

Genes (28):
AKT1, BAD, BAG6, BAX, BCL2, BIRC5, BMP5, CASP3, CASP7, CASP8, CASP9, CCND1, COPS6, EWSR1, FLI1, HAX1, IRS2, ITPKC, MAPK8, MCL1, MIR30D, MIR885, MTOR, NFKB1, PTH,
SP1, TP63, XIAP
